# THSD1

Organism: Homo sapiens
Source: Harmonizome dataset Pathway Commons Protein-Protein Interactions
Set type: interacting protein
Association: protein-protein associations from low-throughput or high-throughput protein-protein interaction data
Measurement: association by data aggregation

thrombospondin, type I, domain containing 1. The protein encoded by this gene contains a type 1 thrombospondin domain, which is found in a number of proteins involved in the complement pathway, as well as in extracellular matrix proteins. Alternatively spliced transcript variants encoding different isoforms have been observed for this gene. [provided by RefSeq, Jan 2009] (NCBI Entrez Gene Database, 55901)

Genes (2):
- B3GLCT (beta 3-glucosyltransferase)
- POFUT2 (protein O-fucosyltransferase 2)

Link: http://www.ncbi.nlm.nih.gov/gene/55901
